Set: Nucleus of the solitary tract, commissural part
Species: Mus musculus (genes given as human orthologs)
Database: Harmonizome dataset Allen Brain Atlas Adult Mouse Brain Tissue Gene Expression Profiles
Set type: tissue
Association: gene-tissue associations by differential expression of gene across tissues
Measurement: gene expression by in situ hybridization

High expression (1049):
TLR7, WIF1, NPR3, CAPNS1, PSMD12, CPEB1, CDADC1, USP22, WT1, HVCN1, NPFF, FZD10, ASCC1, TAF1, NCAPH2, FASN, OAT, MIER3, VIT, NAGK, NTRK3, SEC23A, PTOV1, ZBTB4, SLC7A11,
RBMS3, POMGNT2, CACUL1, KBTBD2, NSDHL, PRPH, HOXA2, LFNG, PHOX2B, PARN, SUCLG1, TBC1D19, TAGLN2, SMARCAL1, CSPP1, MGAT4A, AKR1B1, ELP3, FARSB, RNF215, PPP1R14C, SREBF2, PACSIN3, ZNF516, GAL,
IP6K1, ADIPOQ, BET1, CACNA2D4, FAAP20, CEPT1, SYF2, PSMB6, IER3IP1, FUNDC1, C5AR1, PIRT, AP3B1, H1-8, ARL8A, CST11, CIBAR1, PMM1, ANTKMT, LTN1, AP1G1, POGLUT1, MMAA, ITGA11, ALOX12B,
APEH, WDR77, SNX3, PLIN2, MVK, GGNBP2, KCNA5, MGAM, TMX2, CPSF2, FAIM, C1orf53, ABHD12, SSB, TNFSF8, CST5, LNPK, RABAC1, EXOC5, MAPK11, RHCG, PSMF1, A4GALT, VPS37B, ZMYM4,
TLE5, TXN, PPT1, SLC35E3, POR, TMEM87B, UBXN11, INSRR, PPIL1, UBAP2, SEC24C, MICOS10, ZC3H6, GAB2, SRP14, MRPS33, PDIA5, RPL23, ANXA2, BCAM, DPYSL3, ZNF76, MAN1B1, IGDCC4, WFDC8,
SNX22, FN1, STX16, GPR176, TSPAN31, HOXB2, SNX10, FAM53C, HYPK, SLCO5A1, ATG4B, ZNF25, REPS1, NDUFA8, ZDHHC2, CABCOCO1, AP3S2, NUDT11, NLRP3, BMPR1B, PACRG, GNS, ANKS1A, LY6E, COG5,
YIF1A, IFT46, PTPRA, GPR150, TIMD4, SKP2, LAX1, EIF1B, LOC101929469, OPHN1, APC2, AGPAT2, DHX36, BMX, NEURL3, GTF2B, RCN2, AZIN2, MORC3, FPGT, ANKRD6, ETNPPL, SUCNR1, TSHZ2, ITGB1,
VWA3B, METTL27, TMEM126B, GFRA3, SEL1L, MAST1, ARF5, TSPYL5, SEPTIN1, SEMA6D, EMC8, CD163, FCF1, CFAP20, TNS1, RAB22A, HIPK4, HPRT1, PTPN7, UBE2G2, SLC1A4, SCN9A, MDC1, ARHGEF10L, CCT3,
SPCS2, ATF6, PTGR2, YWHAE, RPH3AL, MYDGF, H1-2, MAP2K4, KDM2A, NDRG2, MYO7A, TMEM107, ARMC6, ATP9B, LMO4, TMEM35A, ARFGEF1, UBFD1, NINJ1, CERT1, UXT, NKAIN3, SMS, PDE6D, DNAJB7,
PNPT1, CAPZA1, RELB, EIF3D, FAM234A, SLC13A4, MAFG, ZNF32, MDM4, AP2A2, CORO2A, RUSC2, RCL1, ASTN1, UBXN10, SLIT2, COL8A1, PNPLA7, AGTPBP1, IZUMO1R, LARP4, TASL, PRDX6, LCMT2, CLINT1,
ENKUR, TBL1X, LRP1B, TMEM50A, SACK1E, ENSA, URGCP, MMUT, CYP51A1, SLC35B1, ZFHX4, UTP3, S1PR3, ARL14EP, ACTN2, RAP1B, SLC31A2, RPGR, NEK9, CD55, C5orf15, RMDN1, PTDSS1, RPS26, AOC2,
NFATC2IP, FBXW5, AIDA, CNTFR, PGF, SYNC, TRAPPC8, CALU, SOX9, LRRC8E, HOXA4, ARID1A, C1QTNF9B, RTRAF, MAPK3, TIMM29, C19orf44, YWHAG, UBXN7, DSTN, SPEN, DISP2, NANOS2, TRAF3IP3, DYNC1I1,
PM20D2, UTS2B, ALG2, PGD, ZNF827, GAL3ST4, MCFD2, FGFR4, KLHL34, PAPSS2, C2CD2, CREBRF, PCSK7, CFAP43, NUDCD1, BMP5, CCDC177, ZFTA, VAT1, GPR139, CNTRL, PPIL6, SPATC1L, EBF2, OPN4,
DPP3, CCDC47, GAN, NTRK1, DRAP1, KCNIP4, RAC3, PRR32, KCNJ14, SYNRG, DGKA, MRPL40, FAM193A, KIF3A, HES1, NKTR, CEP120, ATE1, ACP1, ATP6V1H, HEXB, DHX9, FEM1B, HOXA5, HIGD1A,
DRC9, ARF4, UCKL1, RUNX3, MSMO1, RUVBL1, RTCB, EXOG, DRC10, IZUMO1, SARAF, ZNF91, LAMC3, FRMD4A, TAS2R4, NDUFB2, HSPBP1, ANXA6, ACBD4, LMO2, FAU, DDIT3, BACE1, DYM, NOS2,
PDSS1, VDAC1, TAFAZZIN, F7, DNAJC25, NSMCE4A, HIRA, LRP11, ITFG1, EIF5, TOR1AIP2, URM1, LCP1, LHFPL2, LRRC43, STX2, SLC34A1, HOXC4, S100A10, MORN4, PKD1L2, MAD1L1, PYGB, DEGS1, CERS3,
CLTC, MYPOP, MARCHF8, GJD4, CACNA1B, C2orf81, RAB3A, NEURL4, AMN1, BMP2, ANKRD55, SLC18A3, WNT5B, METTL18, CD81, CFDP1, UNC80, SLC25A18, KRT32, BPIFB2, RNF38, EP300, IRF1, SLC5A7, ANXA5,
ACKR3, EXOC1, CAPRIN1, ATP6V0A2, SLC35F2, UBQLN4, CDC14B, MSN, NPLOC4, WDFY2, NOL10, ZC2HC1A, MRPL19, GPATCH2L, ZMYM6, SCOC, GRM8, COX7B, NUCB1, HSPB8, LOXL2, DBH, USP33, WARS1, AKNA,
SHOC2, BTBD9, C1orf216, TSC22D2, SMPD1, UCK1, A2M, GAB3, LIG3, TMF1, TM4SF1, PARVB, MANBA, MAP2K2, ZDHHC7, HPS6, TMPRSS11F, SDHD, RPL15, TBX6, UHMK1, CLCN5, SLC4A2, SLC39A12, ZBBX,
BSDC1, NNAT, ACSL1, SLC3A2, FRMD5, PARVA, TRAPPC4, CDH2, RET, CLYBL, PRPF3, F9, ATP8A1, FZD4, SLC8B1, COPS6, YWHAZ, PIP4P1, NMU, SLC25A46, HSPB1, RPL12, SLC9D1, LAYN, FLOT2,
CHRNA9, TTLL8, LCN6, DDX55, PRMT7, ABCC8, HDHD3, MAGEE2, IRAK4, SLC71A1, SRSF2, CFAP36, BMF, ANKRD35, MMP27, LEPROT, COX6A1, CCAR1, C10orf88, SPG11, AMPD2, CAPN2, DHRS13, FAM217B, SACK1H,
ORC2, ATG12, FDFT1, GIMAP4, NUP98, TSPAN6, TCERG1, ADGRF1, RPL22, TXNRD3, P2RY14, MAP6, TUBB1, UCHL1, NPFFR2, SNX32, GPI, LAMA5, FOXK2, ACSL3, HM13, SEMA3D, UNCX, ATP6V1B2, PPAT,
CAVIN2, SNRNP35, ADGRE1, CFAP69, BBX, SLC38A12, COL4A4, CAMTA1, PDCD6, ZNF593, MPI, CHRNA3, SRR, CYP8B1, CPT1A, HTRA1, PSMB4, KLHL14, ARID5B, SLC35F3, RRN3, LIMS2, ALOX5, MPND, PCDHGB1,
POLDIP2, ZNF354B, CCDC32, HMGN1, ODAD2, CDA, TRMT112, SUSD2, CHFR, TBK1, F2RL2, SLC29A4, GYG1, PSENEN, SLC25A51, TRUB1, STOML3, APLP2, CCDC180, RAN, IGFBP3, KPNA3, SLCO6A1, NBEA, RAB7A,
LIMS1, SAMHD1, STC1, RUNX1, LOC100129361, SGSM3, FSTL3, TSG101, CLCN3, OR4C45, NLGN2, AVL9, CENPE, NIPSNAP1, MAGED2, GNAI3, SYN3, NFKB1, TM2D1, RHOA, SCRIB, NDUFA7, TEX11, CNMD, HEXA,
SPOPL, CEACAM1, NANOS3, B3GNT2, DHX40, RIT2, IST1, KL, ZC2HC1C, STX17, MCAM, CCR2, FAM149A, COL4A3, KMT5A, SAMD14, HOXB5, RPRD1A, COMMD8, ACLY, FAM120A, MTRF1L, FDPS, LMBRD2, CLTB,
CHRNA5, ILK, RHOQ, GABPB2, CDON, CCDC178, DCUN1D5, BEX1, ATIC, MTHFR, RHOT2, MRPL43, GABRR2, VSX2, TPD52L2, TULP1, C20orf96, ATF5, CLCA4, PRMT2, INSIG1, ZMYND15, NOX1, MLC1, SCGN,
PPT2, RPGRIP1L, MET, RB1CC1, DGKQ, ZNF773, DDX49, ARL5B, EEF1A1, GSTO1, VPS41, PRDM2, C18orf32, STRN3, KCTD20, FAM181B, BICD1, ARL2, SLC38A9, KDELR2, FXR1, CYTH3, ID4, LRRC14, RNASEH2B,
HSDL1, CRADD, GRXCR2, ABRAXAS2, MEGF8, EMD, CCNDBP1, COQ6, MSR1, SYNGR3, NRSN1, STX7, SUOX, TRPC7, DDC, SCML4, HCAR2, SLC14A2, TTLL1, CXCL3, MTOR, EFNA5, TSSC4, RAB2A, GPR152,
BEAN1, STARD3NL, CLDND1, CATSPER3, NRP2, TRAPPC5, OR52H1, TMED6, SRCAP, USF1, DCAF4, CELF4, SSR1, ALG1, FUT4, STON2, PSMD13, SLC39A6, SLC41A3, AGAP3, DNAJC6, PLPP4, EVI5, CHRNB1, MOCS2,
SCTR, DDX42, TMEM216, ID3, CFAP157, G3BP2, SUPT3H, PALM3, ABCA3, KXD1, LAMB1, STPG4, USHBP1, GFRAL, CHST14, ZBTB7B, CLGN, MRPS25, ITGA3, GPR171, MTCL3, ZFX, AHNAK, BCHE, PCGF5,
ASAH1, CEP126, ADAMTS2, COP1, AKAP8L, GALNT15, RGS5, MAP4K5, GPX1, USP29, TTC39A, ITSN2, UTS2, LPAR1, EHD4, TTC16, RERG, DENND3, RNH1, IL6, PPP1R16A, ASB2, EPS8L1, LYZ, ZFTRAF1,
JAG1, BEGAIN, DDOST, RNF41, PFKFB3, NUDT12, DTNA, LSAMP, ETNK2, ZNF474, CTSV, PSMA6, CCKAR, LDHD, GCNT3, PLSCR4, DAO, HPCAL1, LRFN5, MPP1, FLT3LG, PTPRT, RNF103, PAFAH1B3, HNRNPC,
PPP6R3, PENK, CDKN2D, PTBP2, ODR4, PSEN1, ZNF786, CHAT, COX18, DNAH14, TBX20, IRAG2, GJA1, SNX4, LARP1, ARFGEF3, CRMP1, PSMD2, PCYOX1L, TXNL4B, TUBD1, IPO8, PROS1, ACIN1, SLURP1,
LIMD1, OR52D1, SLC22A13, NRSN2, LASP1, EIF3H, AGBL1, RPL19, GJA8, RDH11, HADHA, TMPRSS11A, ATP1B4, BSCL2, CSK, FIMP1, TRPM8, CCER1, TCP11L1, PCSK1N, NAA50, MPHOSPH10, ODAD3, CDH15, TFAP2B,
PAG1, CNTN4, SGPL1, C1QBP, SGPP1, TAF12, ANO6, ERAL1, OCLN, GOLPH3L, WDR27, EPHA3, PCBD1, IMMP2L, CCDC60, CHMP2A, APOA1, CYB5R1, CBFB, DHX29, SMYD3, RS1, THOC2, GPSM3, DIPK2A,
MFSD12, ASTL, SH3BGRL3, MICB, HSP90B1, ZBTB48, KCNMB1, PAM16, PLEKHM1, SC5D, PNMA8B, FGFR1, NAPG, AK9, NUDT17, PDCL, MYOCD, C22orf23, RNF115, KIF26A, SLC38A4, LRRC34, INTS11, GPX3, WSB1,
SNX6, RPS28, CRTAM, ID1, USP7, KIT, NTRK2, GRSF1, NPC1, CAPN1, HIPK1, HOXD3, LAPTM4B, TCEANC2, CHODL, HMBS, DNASE1L1, NUDT18, TM2D2, GARNL3, PDIA4, POLR1C, KCTD10, TRAPPC2, FOXI1,
EEF1AKMT1, AK8, XCL1, CDKN2B, GCNT2, SLC5A3, ZNF688, NRAS, MAP4K4, PCBP3, CENPP, PRDM14, PPM1H, RRAGA, ADCYAP1, DDRGK1, GREM2, GPR19, MAB21L2, LHX1, PHAX, RPS19, LGALS1, TNPO3, STK17B,
TST, KMT2A, METTL26, TM4SF4, PTPN18, SLC16A5, NDUFS8, PSMG1, GPBP1L1, CFAP221, SNX19, MAP4K2, PIDD1, LRRIQ4, MTHFD2L, DRC2, TRIM16, ARF1, C12orf43, P4HTM, CLEC1A, AHCTF1, POLR3K, FBN2, RNF20,
NAA80, CISD3, LBX1, PLEKHB2, NDUFAF1, B3GAT3, PRR16, ABCC5, RIBC2, SORCS1, OR51S1, ACAT1, IL6ST, G6PD, AFF3, SAMD7, PDCL3, SFXN5, SMPX, CACNG4, SSR2, ATF7, EXTL2, ISCU, CARD19,
ZFP1, SH3RF1, THEM4, ANKRD1, MYD88, AIF1, SEC24A, ASPSCR1, UTRN, NPHP4, DAPK3, HOXB4, GNPDA1, PDE3B, CDIPT, GATAD1, TMEM43, EPPIN, VPS13C, SNX33, APBB2, STARD13, ATP10B, EIF4G3

Low expression (547):
FTSJ1 MED27 ISCA1 RNF180 ZGRF1 MCPH1 CHP2 MSX2 RMND1 XXYLT1 SCLY TGM4 GYPC POLR1G INCA1 PRR14L FBXL8 HRAS MTMR2 NOL11 BSPRY MED13 KCNK10 ASPNAT CTSE
ZNF169 CTDSPL2 LARP4B LTV1 GPR34 KRT13 SRRT POGLUT2 DEGS2 DNASE2B NOP16 ANXA10 LEMD2 MRPL18 TMEM161B ING2 MED13L CTSA AEBP2 XRCC6 AZGP1 SUGCT DYNLRB2 YIPF5 STIM1
CXCL17 WDR37 ZNF143 LENEP TOX3 DCAKD MAF1 UBP1 TOR3A NHERF1 DHX34 ZFP28 CETN2 NARF IKBIP SEC14L2 TM9SF1 SACK1G KIAA1191 LITAF SNRNP70 IDO2 CDK12 ISG20 PPL
BROX NUDT9 COG2 WDR26 NUP42 BORCS7 COPE TMEM174 CUL3 TRIR DAP3 RSPH6A GTF2H1 JADE1 STRA8 TMEM71 C1QTNF7 ARAF OR2T1 GSDMD AFG2A HOMER2 PER1 FBXO32 SIRT7
CCDC198 RBM12 VCF1 WASHC3 IRF2 RASGEF1B CWC27 GRAMD1A SPRED1 CDHR5 ALG8 FAM167B COASY ZSCAN20 MEF2D TEX13A TNNT3 MARF1 CGRRF1 ZC3H12A NXT1 NABP2 ESCO2 PLA2G1B ZNF287
RIPOR1 RFX2 SMPD4 PLCH2 CYTH1 CRTC1 BRIX1 IDNK VPS37C BANK1 SAR1A XRCC2 UPB1 PTPRN2 DARS2 PCDHB15 ABRAXAS1 MUC20 STAMBP SH3GL2 KIN AVPI1 PIKFYVE KBTBD4 NAV2
GNL3 CCDC158 FAM171A2 NFE2 CD86 ZAP70 JDP2 POLE3 DHX32 PDZD8 PGM5 MCCC2 POLR2H MISP PLSCR3 C9orf78 DACT2 ARFGAP1 GAST CCDC110 BLOC1S3 ZSCAN29 TMT1B LTB4R PLEKHF1
SERPINA9 PLCL2 PADI6 CR2 DDX18 PPP6R1 EDF1 MPRIP TAS1R3 TUFT1 ARFGAP3 MORC1 HNRNPM BRI3BP NANP C21orf91 TMEM168 ZDHHC4 MAPK7 LOXL3 ATP6V1E1 HEATR1 AASDH RCE1 PHLDA1
ABRA SHISA4 ICAM4 ZGPAT ABCE1 GNB1 DNAJB11 MBOAT2 MOCS3 FAF2 ARR3 POLE2 PREP ALKBH8 NCBP3 PHTF2 MYF6 EVI2B HAUS7 MRPS31 SPTAN1 ZNF692 ACOXL C6orf47 GGA1
MLYCD REXO2 XAB2 NUDC GABRA5 CLRN1 DYNC2LI1 ZNF518B COMMD3 ARHGAP45 MCM5 EPHA5 KY NONO BRK1 FGB TOR1B ZFP36 SHKBP1 MRPL51 CTC1 SPRR3 CAND2 ACP2 RAD51B
NSUN2 RNASE12 FOXD2 USP37 CAAP1 PEX3 PLA2G5 SS18L2 ANXA13 ZNF14 GATD1 FAHD1 EIF2B2 ADAT1 RABIF G6PC1 TIMMDC1 ACR GPR156 KMT5B CPT1C TRAPPC14 GOLGA2 RPS14 SARS1
SH3BP1 TMEM127 CCDC9 LRRC2 CCDC22 PRPF19 BORA MCOLN2 GNPAT KIF3B SH3RF2 NFX1 ITGAV APOC4 TAS2R14 OXSM MICAL2 MTFR1L SULT1C2 OR10V1 YPEL2 TUBG2 B3GAT1 LYRM2 ECHDC1
MDFI KBTBD11 DDI2 RGMB APIP ZNF473 PPME1 NKAPL GGT7 PIGY FNDC7 WDR5B CPT1B BLNK FGA CORO1B DISC1 OR1B1 SPATA6 SHARPIN PIGA SELENOS UBN1 PTP4A1 TRIM32
TASOR FOXJ3 H4C16 FZD1 CCPG1 MTIF2 TMEM45B TPK1 GUCA2A C3orf62 ZSWIM5 WDR91 THOC3 EIF2AK3 EXTL3 CLSPN PI4KA TUBA3E LYPD5 SMARCAD1 C17orf58 ATRIP LMBR1 NLE1 KRIT1
IL1RAP CRYBG1 RXRG PRKX DDX46 SIGLECL1 MFAP2 TMEM121B SASS6 CHAC2 SNPH OR5A1 TMC8 AKAP10 SPMIP5 CRISPLD1 MRPL16 IKZF3 TDRD3 ZC3H12D IP6K3 ABHD13 BCO1 DENND1C UPP2
UCHL3 CCDC148 INTS4 APBA3 NBAS EMC3 CBX2 AADAT FERD3L MRPS16 MMP12 SUZ12 CORT CDC42EP1 KANSL1L ATP5PD NLRP6 ZNF2 MATR3 GIPC1 SHMT1 MTG2 MRPS9 APBB1 EIF4E3
RNASE13 RCVRN TMEM116 AMACR TAGAP SLC25A42 FARS2 UNKL CHPF2 SLC35F4 UBE2I NMI SLC39A7 TARS1 RNASE1 TERT TCF20 FEZF2 ACSS1 GIT1 NOC2L PUS7 FBLIM1 C9orf152 TSSK2
ASPH PDC ATF7IP2 KNTC1 ANKRD40 LRRK1 TRIM7 C6orf136 F3 PDE4DIP KCNJ6 MRPL30 S100A1 CNTROB RHEBL1 RITA1 ERLIN1 BNIP2 MACIR SLC16A12 C11orf96 TIA1 SNRPD1 INO80 DGAT1
PKN1 BHLHA15 AK1 CD7 MUC6 ALDH3A2 TLCD4 EPC2 CFAP95 CCDC157 ZCWPW1 PHF14 COX7A2 RNF133 CD247 PLSCR1 TRIM40 PLA2G2E KLK12 SLC15A2 PSPH LIPK RSPH14 VIPAS39 TAB2
ANKLE2 ATXN1 BBLN RRH CNOT10 NUP58 GNL1 RASGEF1A RIN1 CIRBP ZFAND6 TERB2 WIPF1 UBR7 TMEM102 PAFAH1B2 DMRT1 SH3GLB2 CCDC92 LRRC24 ZNF436 NXNL1 CEND1 FAM110B SORCS2
IRAK1BP1 MAPK9 FBH1 ATP6V0D1 CYB5D2 APPBP2 DDX41 GAL3ST1 BRIP1 RPAIN DMAC1 CALHM2 PPP1R3G ST3GAL5 PCM1 PLPPR5 COA5 METTL5 NDUFV1 ZPR1 POFUT3 LUC7L TUBGCP5 C6orf62 HAUS4
YPEL3 XCR1 POLG2 SLC39A13 CNOT1 ILF2 RPS15 ERCC6L2 UBE2M TNNC1 R3HDM2 PTGES3L MELTF TCP11X2 SWI5 BYSL C1RL TUBGCP2 E2F1 TXNDC11 RPS7 TRAFD1
